# positive regulation of meiotic cell cycle (GO:0051446)

Organism: Caenorhabditis elegans
Source: WormEnrichr library GO Biological Process AutoRIF Predicted zscore
Set type: genes predicted for the term from their co-expression with genes already linked to it

Genes (200):
abi-1, acs-13, aka-1, apx-1, B0432.8, C01F1.6, C06A1.4, C06A5.8, C08F8.3, C14B1.7, C16C10.1, C16C8.12, C27C12.3, C27D9.1, C50B6.3, C50E3.5, car-1, cbd-1, cdc-25.1, cdc-48.1, cec-10, ced-3, cey-2, cey-3, cgh-1,
chin-1, chl-1, chs-1, cpar-1, cpb-3, cpg-1, cpg-2, cpg-3, cyb-2.1, cyb-2.2, cye-1, cyp-31A2, cyp-31A5, D1044.6, daf-18, daz-1, deps-1, dgtr-1, dna-2, egg-1, egg-2, egg-3, egg-4, egg-5, egg-6,
elli-1, ent-5, F02E8.4, F19B10.5, F23D12.2, F31F6.1, F31F6.2, F31F6.3, F43D2.2, F45F2.10, F52B5.2, F54D11.3, F54E12.2, F55A11.7, F55A12.5, F56C9.3, F56C9.6, gex-5, gfat-1, gfat-2, gla-3, gld-1, gld-3, gld-4, gldi-5,
glh-2, gln-5, glp-1, gls-1, gyg-2, H04D03.2, hmg-12, hmg-20, hop-1, hpo-40, hrde-1, hxk-1, ifet-1, ima-1, ima-2, inx-22, K09E3.7, K11H3.4, K12D12.5, kca-1, kin-4, klp-15, let-99, lotr-1, M01F1.8,
maph-1.2, marc-3, meg-1, memi-1, memi-2, memi-3, mex-1, mex-5, mex-6, mina-1, mip-1, mip-2, mre-11, mrp-4, mrp-7, nefr-1, neg-1, nemp-1, nos-1, npp-7, npp-9, nse-1, ntl-2.2, num-1, oma-2,
ooc-3, oops-1, orc-1, par-3, perm-1, pgap-1, picc-1, plk-2, plk-3, pos-1, ptc-1, ptr-2, puf-10, puf-11, puf-3, puf-5, puf-6, puf-7, puf-8, pup-2, R04D3.3, R07B7.2, R119.1, rad-54.L, rcor-1,
rga-3, rme-2, rmh-1, rnp-8, rskn-1, samp-1, sep-1, set-14, skr-17, snpc-1.2, spn-4, sqv-1, sqv-5, srdf-3, such-1, sumv-1, sun-1, sup-17, syp-5, T01C3.3, T07C4.3, T11G6.5, T13F2.6, T21B10.4, T22D1.5,
T24D1.3, tbc-2, tcc-1, tdc-1, tdpt-1, uba-1, ufd-3, usip-1, W03C9.2, W06B4.1, wago-1, wago-4, wdr-4, wdr-5.3, wee-1.3, xnd-1, Y43E12A.3, Y57A10A.31, Y65A5A.2, zhp-4, zif-1, zipt-7.1, ZK616.5, zwl-1, zyg-11
